Transcription factor: HMBOX1 (homeobox containing 1)
Organism: Homo sapiens
Source: TFLink, small- and large-scale evidence

Targets (3940):
AAAS AAK1 AASDH ABCA10 ABCA4 ABCA6 ABCA7 ABCB8 ABCC10 ABCC2 ABCD1 ABCE1 ABHD12 ABHD18 ABHD3 ABHD4 ABHD5 ABITRAM ABT1 ABTB2 ACAD10 ACAD11 ACAD8 ACAD9 ACADSB
ACAP2 ACAT1 ACAT2 ACBD5 ACHE ACLY ACOT7 ACOX3 ACP2 ACSL3 ACSL4 ACSL6 ACSM3 ACSM4 ACTB ACTR1A ACTR3 ACTR3C ACVR1 ACVRL1 ACYP1 ACYP2 ADAM17 ADAM19 ADAM30
ADAM9 ADAMTS3 ADAMTS6 ADAR ADARB1 ADAT1 ADAT2 ADAT3 ADCK2 ADD1 ADD2 ADD3 ADGRD1 ADGRF3 ADGRG1 ADGRG3 ADGRV1 ADHFE1 ADIPOR1 ADIPOR2 ADK ADM ADNP ADPRH ADRA1D
ADRM1 AFAP1 AFF1 AFG2A AFG2B AFP AGA AGAP1 AGAP3 AGBL3 AGL AGMAT AGO2 AGPAT1 AGPAT4 AGPAT5 AGT AHCTF1 AHCYL1 AHCYL2 AHI1 AHNAK AHSA1 AHSA2P AIDA
AIFM1 AIG1 AIMP1 AJUBA AKAP1 AKAP11 AKAP3 AKAP7 AKIP1 AKIRIN2 AKNA AKR1B1 AKR1C3 ALAD ALDH16A1 ALDH1A2 ALDH1B1 ALDH1L1 ALDH5A1 ALG11 ALG5 ALG8 ALKBH7 ALKBH8 ALMS1
ALOX12 ALOX15 ALOXE3 ALS2 AMBRA1 AMN1 AMPD2 AMPD3 ANAPC10 ANAPC15 ANAPC16 ANAPC4 ANAPC5 ANAPC7 ANG ANK3 ANKDD1B ANKFY1 ANKHD1 ANKHD1-EIF4EBP3 ANKIB1 ANKRD11 ANKRD13C ANKRD13C-DT ANKRD16
ANKRD17 ANKRD24 ANKRD28 ANKRD34A ANKRD50 ANKRD54 ANKS1A ANKS4B ANKUB1 ANLN ANO10 ANO6 ANO8 ANP32A ANP32B ANTXR2 ANXA1 ANXA2 ANXA2R ANXA3 ANXA4 AOC2 AOPEP AP1AR AP1M1
AP2S1 AP3B1 AP4E1 AP5Z1 APEH APEX1 APLF APLNR APLP2 APOC2 APOL1 APOL4 APOLD1 APOO APOOL APP APPL1 APTX AQP10 AQP9 AQR ARF3 ARF4 ARF6 ARFIP1
ARHGAP11A ARHGAP18 ARHGAP19 ARHGAP21 ARHGAP23 ARHGAP24 ARHGAP25 ARHGAP26 ARHGAP28 ARHGEF12 ARHGEF6 ARID1A ARID1B ARID2 ARID4A ARID5B ARIH2 ARL15 ARL2BP ARL4A ARL5A ARL6IP1 ARL6IP5 ARL8B ARMC8
ARMCX4 ARMH3 ARNT2 ARPC4 ARPC4-TTLL3 ARRB2 ARRDC3 ARSK ASAH1 ASAH2B ASB7 ASB8 ASCC1 ASF1A ASH1L ASH2L ASPH ASPM ASTE1 ASXL1 ATAD2 ATAD2B ATAD3A ATAD3B ATAD5
ATF2 ATF3 ATF4 ATF5 ATF6B ATF7 ATF7-NPFF ATF7IP ATG10 ATG13 ATG16L2 ATG2B ATG3 ATG4A ATG9B ATL1 ATM ATOSA ATOX1 ATP11B ATP13A4 ATP23 ATP2B4 ATP2C1 ATP5F1B
ATP5F1C ATP5MC1 ATP5MC2 ATP5MC3 ATP5MJ ATP5MK ATP5PB ATP6AP1 ATP6AP2 ATP6V0D1 ATP6V0D2 ATP6V1A ATP6V1D ATP6V1E1 ATP6V1G2 ATP6V1G2-DDX39B ATP7A ATP8A1 ATP8B4 ATPSCKMT ATR ATXN1 ATXN2L ATXN7L2 AUNIP
AURKA AURKAIP1 AVEN AVPR2 AZI2 B2M B3GALT4 B3GNT2 B3GNT5 B4GALT2 B4GALT3 B4GALT7 B4GAT1 BAALC BABAM2 BACH1 BAG2 BAG6 BAIAP2 BAMBI BANF1 BANP BAP1 BAP18 BAX
BAZ2A BAZ2B BBS12 BBS4 BCAS3 BCL10 BCL2 BCL2L1 BCL2L13 BCL7C BCLAF1 BCR BDH1 BEND3 BET1 BEX4 BFSP1 BHLHE40 BHMT BIN1 BIRC2 BIRC6 BKGD BLCAP BLOC1S3
BLOC1S6 BMF BMI1 BNIP2 BOLA3 BORCS5 BPGM BPHL BRAP BRCA1 BRCA2 BRD2 BRD7 BRD8 BRI3BP BRIP1 BRIX1 BROX BSDC1 BSG BTBD10 BTBD18 BTBD19 BTBD3 BTF3
BTG1 BTG2 BTN2A2 BUD31 BZW1 BZW2 C11orf65 C11orf71 C11orf98 C14orf119 C14orf93 C15orf61 C17orf75 C19orf81 C1GALT1 C1orf116 C1orf226 C1orf54 C1orf74 C1QL4 C1S C21orf58 C21orf91 C2CD3 C2CD4D
C2orf42 C2orf92 C3AR1 C3orf52 C3orf86P C4orf33 C4orf36 C4orf46 C5orf24 C5orf47 C6orf120 C6orf62 C6orf89 C8orf44 C8orf74 C8orf76 C9 C9orf72 CA8 CAAP1 CAB39L CACYBP CADPS CAGE1 CALCOCO1
CALM1 CALM2 CALM3 CALU CAMKMT CAMLG CAMSAP1 CAND1 CAP1 CAPG CAPN10 CAPN6 CAPNS1 CAPRIN1 CAPZA1 CAPZA2 CARD6 CARD8 CARD9 CARF CASP10 CASP14 CASP3 CASP6 CASP8
CASP9 CASS4 CAST CAT CATSPERB CATSPERD CATSPERG CAVIN1 CAVIN2 CBLL1 CBX3 CBX5 CBX8 CC2D2B CCDC107 CCDC12 CCDC126 CCDC137 CCDC138 CCDC149 CCDC15 CCDC150 CCDC159 CCDC167 CCDC18
CCDC180 CCDC3 CCDC43 CCDC50 CCDC6 CCDC63 CCDC69 CCDC77 CCDC80 CCDC82 CCDC85A CCDC91 CCL25 CCNA2 CCNB1IP1 CCNC CCND2 CCNE2 CCNG1 CCNH CCNI CCNJ CCNJL CCNL1 CCNT1
CCNYL1 CCP110 CCSER2 CCT3 CCT4 CCT5 CCT6A CCT6B CCT8 CD164 CD2AP CD3D CD3G CD47 CD52 CD53 CD55 CD59 CD68 CD69 CD80 CD82 CD84 CD8A CD99L2
CDADC1 CDC123 CDC20 CDC25B CDC25C CDC27 CDC37 CDC37L1 CDC42BPA CDC42EP4 CDC42SE1 CDC42SE2 CDC5L CDC6 CDC7 CDC73 CDCA2 CDCA7 CDH1 CDH17 CDH23 CDIP1 CDK1 CDK12 CDK13
CDK15 CDK5R1 CDK5RAP2 CDK6 CDKAL1 CDKL1 CDKL4 CDKN2C CDKN2D CDS2 CDV3 CDYL CEBPZ CELF2 CELSR3 CENPB CENPC CENPH CENPI CENPL CENPM CENPO CENPT CENPU CEP120
CEP152 CEP170 CEP250 CEP295 CEP350 CEP44 CEP57 CEP63 CEP70 CEP85 CEP85L CEP95 CEPT1 CERS2 CFAP107 CFAP126 CFAP20 CFAP20DC CFAP221 CFAP276 CFAP418 CFAP70 CFAP97 CFB CFDP1
CFL1 CFLAR CGGBP1 CHAC2 CHAF1A CHCHD2 CHCHD4 CHCHD5 CHCT1 CHD1 CHD1L CHD3 CHD5 CHD7 CHD8 CHD9 CHIT1 CHM CHMP3 CHPT1 CHRM1 CHST10 CHUK CHURC1 CHURC1-FNTB
CIAO2A CIAPIN1 CIITA CILK1 CILP CIMIP6 CIP2A CIPC CISD1 CISD2 CISH CITED2 CITED4 CIZ1 CKAP2 CKAP2L CKLF CKLF-CMTM1 CLASP1 CLCF1 CLCN3 CLCN5 CLCN6 CLDN12 CLDN5
CLEC16A CLEC7A CLIC1 CLIC2 CLIP1 CLIP4 CLN8 CLP1 CLPB CLPTM1 CLPTM1L CLPX CLRN1 CLSTN3 CLTC CLVS1 CMC1 CMC2 CMSS1 CNBD2 CNEP1R1 CNIH3 CNN1 CNNM3 CNOT11
CNOT2 CNOT6L CNOT7 CNP CNPY2 CNTRL COASY COCH COIL COL1A1 COL6A5 COMMD8 COMMD9 COPB2 COPS2 COPS4 COPS5 COPZ1 COQ10B COQ2 COQ5 COQ9 CORO1C CORO2A COX11
COX15 COX16 COX18 COX20 COX5B COX7A2L COX7B COXFA4 CP CPAP CPB2 CPEB1 CPEB3 CPED1 CPNE8 CPPED1 CPQ CPSF1 CPT1B CPT2 CPXM1 CR2 CRADD CRAT CREB3
CREB5 CREBL2 CREBRF CREM CRISP1 CRKL CRLF3 CROT CRPPA CRTAP CRYAB CS CSDE1 CSF1 CSF3 CSK CSKMT CSNK1D CSNK1E CSNK1G1 CSNK1G3 CSNK2B CSPP1 CSRP2 CSTF1
CTBS CTDSP1 CTDSPL2 CTF1 CTH CTNNA2 CTNNA3 CTNNBIP1 CTNND1 CTSB CTSC CTSH CTSS CTSV CTTN CTTNBP2 CUL1 CUL3 CUL4B CWC22 CXCL16 CXCL2 CXCL3 CXCR3 CXorf58
CXorf65 CXXC5 CYB561A3 CYB5B CYB5D1 CYB5R1 CYBC1 CYBRD1 CYCS CYP26A1 CYP2R1 CYTH1 DAAM1 DAB2 DACH1 DAD1 DAP DAP3 DAPK1 DARS1 DBF4 DBNDD2 DBR1 DBT DCAF10
DCAF11 DCAF13 DCAF16 DCAF17 DCAF5 DCAF6 DCK DCLRE1B DCP1A DCP2 DCPH1 DCTN1 DCTN2 DCTN6 DCTPP1 DCUN1D5 DDB1 DDHD2 DDIAS DDIT3 DDIT4 DDR2 DDX10 DDX21 DDX25
DDX42 DDX47 DDX6 DDX60L DEDD DEDD2 DEFB124 DENND1B DENND2B DENND4A DENR DEPDC4 DEPDC5 DERA DESI1 DEUP1 DGAT1 DGAT2 DGAT2L6 DGKD DGKH DGKZ DGLUCY DGUOK DHDH
DHFR2 DHODH DHPS DHRS11 DHRS13 DHRS3 DHTKD1 DHX15 DHX30 DHX33 DHX35 DHX37 DHX57 DHX8 DHX9 DIMT1 DIP2A DIPK2A DKKL1 DLAT DLC1 DLG1 DLG2 DLG4 DLST
DLX2 DMAC2L DMAP1 DMBX1 DMD DMRTC2 DMTF1 DMXL2 DNAAF5 DNAAF6 DNAI4 DNAI7 DNAJA3 DNAJB1 DNAJB11 DNAJB2 DNAJB4 DNAJB5 DNAJB9 DNAJC10 DNAJC19 DNAJC2 DNAJC21 DNAJC27 DNAJC6
DNAJC8 DNASE1 DNM1 DNM2 DNTTIP2 DOCK11 DOCK7 DOCK8 DOCK8-AS1 DOCK9 DOK2 DPEP1 DPF3 DPH3 DPH5 DPP8 DPP9 DPY19L3 DPYSL5 DRAM2 DRC10 DRC11L DRC12 DRC4 DRC9
DROSHA DSC2 DSCC1 DSCR4 DSCR8 DSE DST DSTYK DTL DTWD1 DTWD2 DUSP10 DUSP19 DUSP2 DUSP21 DUSP22 DUXB DXO DYNC1LI1 DYNLL1 DYNLL2 DYNLRB1 DYNLT1 DYNLT4 DYRK1A
DYRK4 DYSF DZIP3 E2F2 E2F3 E2F6 EBP ECHDC1 ECM1 EDARADD EDC4 EDEM2 EDEM3 EDNRA EDRF1 EEA1 EED EEF1E1 EEF1E1-BLOC1S5 EEF2 EEF2K EEIG1 EEIG2 EEPD1 EFCAB11
EFCAB12 EFCAB14 EFCAB5 EFHB EFHC1 EFNA5 EHBP1L1 EHD1 EHF EIF1AD EIF1AX EIF1B EIF2AK2 EIF2AK3 EIF2AK4 EIF2B4 EIF2B5 EIF2S1 EIF2S3 EIF3E EIF3I EIF3J EIF4A2 EIF4A3 EIF4E
EIF4ENIF1 EIF5 EIF5A EIF5B EIF6 ELAC2 ELAPOR1 ELL2 ELMOD3 ELOF1 ELOVL6 ELP1 ELP4 EMC3 EMC4 EMC6 EMD EMILIN2 EML2 EML6 ENAH ENC1 ENHO ENKUR ENO1
ENPP3 ENSA ENTPD4 ENTPD5 ENTREP3 ENY2 EOLA1 EP400P1 EPB41 EPB41L5 EPC1 EPC2 EPHB4 EPM2A EPS15 EPS8L1 EPSTI1 ERAP2 ERCC1 ERCC6L2 EREG ERGIC2 ERH ERI1 ERICH6
ERMAP ERMP1 ERRFI1 ERVV-2 ESD ESF1 ESYT1 ETF1 ETFA ETFBKMT ETFDH ETFRF1 ETNK1 ETNPPL ETV1 ETV3 EVI2B EVI5 EVPL EWSR1 EXD3 EXOC1L EXOC6 EXOC7 EXOC8
EXOSC3 EXOSC7 EXOSC9 EXPH5 EYA2 EZR F2RL3 F8 FAF1 FAM120AOS FAM124B FAM135A FAM13A FAM13B FAM162A FAM162B FAM199X FAM217B FAM227B FAM228B FAM53C FAM76A FAM76B FAM8A1 FANCM
FAR1 FARP2 FARSA FASTKD1 FASTKD2 FASTKD4 FAXDC2 FBH1 FBP1 FBRS FBXL13 FBXL19 FBXL5 FBXL8 FBXO11 FBXO17 FBXO21 FBXO22 FBXO27 FBXO30 FBXO31 FBXO32 FBXO33 FBXO34 FBXO36
FBXO38 FBXO4 FBXO42 FBXO46 FBXO48 FBXO5 FBXO8 FBXW11 FBXW2 FCER1A FCER2 FCGR2A FCHO1 FCHO2 FCHSD2 FCRLA FCRLB FCSK FDPS FDXACB1 FDXR FECH FEM1B FER FERRY3
FGD6 FGF5 FGFR1OP2 FGL1 FH FHL2 FKBP11 FKBP14 FKBP15 FKBP4 FKBP8 FKBPL FLACC1 FLCN FLOT1 FLT3LG FMN1 FMNL3 FN1 FNBP1 FNBP1L FNDC3B FNDC4 FNTB FOLR3
FOSL1 FOXK2 FOXN3 FOXO1 FOXO3 FOXO4 FOXO6 FOXP1 FOXRED2 FRK FRMD4A FRRS1 FRS2 FRY FRYL FSAF1 FSBP FSD1 FSIP1 FSTL1 FTSJ1 FUBP1 FUCA1 FUNDC2 FUOM
FURIN FYN FYRD1 FYTTD1 FZD1 FZD6 G0S2 G3BP2 G6PC3 GAB1 GAB3 GABARAP GABPA GABPB2 GABRE GALC GALK2 GALNT4 GALNT5 GALNT7 GAMT GAN GAPVD1 GAR1 GARIN2
GARS1 GART GAS2 GATA6 GATAD2B GATC GATM GBA1 GBF1 GBP2 GCC2 GCK GCKR GCLC GCN1 GCNT2 GCSAML GCSH GDE1 GDF10 GDF15 GDF5 GDI2 GDPD3 GDPD4
GEMIN6 GEN1 GFOD1 GFOD2 GGA1 GGA3 GGH GGNBP2 GHITM GHRHR GIMAP8 GIMD1 GIN1 GIPC2 GLA GLB1 GLB1L GLCCI1 GLCE GLG1 GLIPR1 GLO1 GLRX GLUL GM2A
GMCL1 GMDS GMEB1 GMFB GMNN GMPPA GMPR GMPR2 GMPS GNA12 GNAS GNB5 GNG5 GNL1 GNPNAT1 GNS GOLGA8B GOLGA8M GOLM2 GOLPH3 GOLPH3L GON4L GORASP2 GOSR2 GOT1
GOT2 GP6 GPATCH3 GPBAR1 GPBP1 GPC1 GPD2 GPHA2 GPHN GPLD1 GPN1 GPN2 GPR108 GPR119 GPR132 GPR146 GPR180 GPR183 GPR19 GPR21 GPR35 GPR55 GPX5 GRAMD1B GRAP2
GRB2 GRHL2 GRK4 GRK5 GRPEL2 GRWD1 GSE1 GSK3A GSPT1 GSR GSS GSTA3 GSTA4 GSTM2 GSTO1 GTF2F2 GTF2H1 GTF2H4 GTF2I GTF2IRD1 GTF3C5 GTPBP1 GTPBP2 GTPBP3 GTPBP6
GTSF1 GUCA1B GULP1 GYPA GYPB GYPC GYPE GZF1 H1-0 H1-2 H1-3 H1-5 H2AC1 H2AC11 H2AC12 H2AC18 H2AC21 H2AC4 H2AC6 H2AC7 H2AZ2 H2BC1 H2BC11 H2BC12 H2BC13
H2BC14 H2BC15 H2BC18 H2BC21 H2BC4 H2BC5 H2BC9 H3C1 H4C1 HAAO HACL2 HADH HADHA HADHB HAGH HARBI1 HARS2 HAS3 HAT1 HAUS2 HAX1 HBA1 HBD HBE1 HBEGF
HBG2 HBP1 HDAC1 HDAC6 HDAC7 HDAC9 HDDC2 HDDC3 HDGF HDHD2 HDLBP HEATR1 HEATR3 HEATR5A HEATR5B HEATR6 HEBP1 HECTD1 HECTD3 HELB HELQ HELZ HEMGN HEPACAM2 HEPH
HERC1 HERC3 HERPUD2 HES1 HESX1 HEXIM1 HEXIM2 HEYL HIBADH HIBCH HIKESHI HILPDA HINT3 HIPK1 HIPK3 HIRA HIVEP1 HJV HK1 HK2 HLA-DMA HLA-DMB HMBOX1 HMBS HMG20A
HMGB1 HMGB2 HMGB3 HMGCR HMGN1 HMGN4 HMMR HMOX2 HMX3 HNRNPA1 HNRNPA2B1 HNRNPA3 HNRNPC HNRNPH2 HNRNPH3 HNRNPK HNRNPLL HNRNPM HNRNPR HNRNPU HOMER2 HP1BP3 HPS5 HROB HS1BP3
HS2ST1 HS3ST3B1 HSBP1 HSD17B10 HSD17B11 HSD17B12 HSD17B14 HSD17B4 HSDL2 HSH2D HSPA13 HSPA1A HSPA1B HSPA4 HSPA5 HSPA8 HSPA9 HSPB1 HSPB2 HSPB2-C11orf52 HSPBAP1 HSPH1 HUS1 HUWE1 HVCN1
HYCC2 HYLS1 IARS1 IBTK ICAM2 ICAM4 ICAM5 ICE2 ICMT ID1 ID2 IDE IDH3G IER5 IFI16 IFI35 IFI6 IFIT3 IFITM1 IFITM2 IFITM3 IFNAR2 IFRD1 IFT122 IFT46
IFT52 IFT54 IFT56 IFT57 IFT70B IFT74 IFT80 IFT88 IFTAP IGBP1 IGF1R IGF2BP1 IGF2BP3 IGF2R IGHE IGKC IGLV2-33 IGLV3-19 IKBKB IKBKG IKZF2 IKZF4 IKZF5 IL10 IL10RB
IL17RA IL18BP IL18R1 IL18RAP IL1A IL1R1 IL2 IL23A IL23R IL2RG IL33R IL34 IL37 IL4R IL6ST IL9R ILDR2 ILF2 ILRUN IMMP1L IMP3 INAFM1 ING4 INKA2 INO80
INO80B INO80B-WBP1 INO80C INPP1 INPP5F INPP5K INPPL1 INSIG2 INTS13 INTS14 INTS4 INTS5 INTS6 INTS7 INTS9 IPMK IPO11 IPO9 IQCH IQGAP2 IREB2 IRF1 IRF2BP2 IRF3 IRF6
ISCA1 ISY1 ITFG1 ITGA2B ITGA5 ITGA7 ITGB1 ITGB3 ITGB5 ITGB8 ITM2B ITPR1 ITPRID2 ITPRIP ITSN1 ITSN2 IVNS1ABP IWS1 JADE1 JARID2 JKAMP JMJD1C JOSD1 JOSD2 JTB
JUP KANSL1 KANSL1L KANSL3 KASH5 KAT5 KAT6A KAT8 KATNA1 KATNB1 KATNBL1 KAZALD1 KBTBD2 KBTBD3 KBTBD6 KBTBD8 KCNC3 KCNE2 KCNE5 KCNG3 KCNH1 KCNH4 KCNJ6 KCNK1 KCNMB3
KCNRG KCTD14 KCTD20 KCTD9 KDM1A KDM1B KDM2B KDM3A KDM4A KDM4C KDM6A KDM6B KEAP1 KHSRP KIAA0319 KIAA0319L KIAA0513 KIAA0753 KIAA0825 KIAA1191 KIAA1217 KICS2 KIDINS220 KIF11 KIF16B
KIF18A KIF1B KIF20A KIF20B KIF2A KIF5A KIFAP3 KIFC1 KIN KIRREL3 KISS1R KIZ KLF1 KLF3 KLF6 KLHDC1 KLHDC2 KLHL18 KLHL20 KLHL21 KLHL22 KLHL27 KLHL4 KLHL5 KLHL7
KLLN KLRC4 KLRC4-KLRK1 KLRG1 KLRK1 KMT2B KMT2E KMT5A KNL1 KNOP1 KPNA1 KPNA2 KPNA4 KPNB1 KRABD3 KRAS KRCC1 KRT10 KRT19 KRT3 KRT36 KRT8 KRTAP2-3 KRTAP2-4 KRTAP9-3
KRTAP9-6 KRTCAP3 KYAT1 KYAT3 KYNU L2HGDH L3HYPDH LAIR1 LALBA LAMB1 LAMB3 LAMP1 LAMP2 LAPTM4A LAPTM4B LARS1 LASP1 LATS1 LBHD1 LBR LCA5L LCORL LCP1 LCP2 LDB1
LDHC LDLRAD4 LDLRAP1 LEAP2 LEKR1 LETMD1 LGALS12 LGR4 LHX3 LHX9 LIAS LIFR LIG3 LIMA1 LIMK2 LIMS1 LIN37 LIN54 LIN7C LIN9 LINS1 LMAN2L LMBR1 LMBR1L LMBRD1
LMLN LMNB1 LMO2 LMOD1 LMOD2 LNP1 LNPEP LOC100505841 LOC402624 LONRF3 LPCAT2 LPXN LRBA LRCH4 LRFN2 LRIG2 LRP10 LRP2BP LRP3 LRP4 LRPPRC LRRC17 LRRC23 LRRC27 LRRC28
LRRC37B LRRC41 LRRC46 LRRC57 LRRC58 LRRC61 LRRC69 LRRC8B LRRC8C LRRFIP2 LRRIQ4 LRRN2 LRRN3 LRRN4 LRSAM1 LRTOMT LSG1 LSM11 LSM14A LSM5 LSMEM1 LTV1 LUC7L2 LUZP1 LUZP6
LY96 LYPLA2 LYRM1 LYRM7 LYSMD3 LYZ LZIC M6PR MACIR MACO1 MAD1L1 MAD2L1 MAD2L1BP MAGI3 MAGIX MAGOH MAGOHB MAK16 MALT1 MAML2 MAN1A2 MAN1C1 MAN2A2 MAN2C1 MANBA
MANF MANSC1 MAP1A MAP1B MAP1LC3B2 MAP2K2 MAP2K5 MAP3K12 MAP3K14 MAP3K2 MAP3K4 MAP3K7 MAP4 MAP4K4 MAP7 MAP7D1 MAPK1 MAPK13 MAPK14 MAPKBP1 MARCHF2 MARCHF3 MARCHF5 MARCHF6 MARCHF7
MARF1 MARK4 MASP1 MAST4 MAT2B MATCAP2 MATN2 MATR3 MAU2 MAX MAZ MBD2 MBD6 MBIP MBLAC2 MBNL1 MBOAT1 MBOAT2 MBOAT4 MBTD1 MBTPS1 MBTPS2 MC5R MCAM MCC
MCCD1 MCF2L MCFD2 MCL1 MCM3 MCMBP MDH1B MDH2 MDM2 MDM4 MDN1 MECP2 MED1 MED14 MED18 MED22 MED23 MED28 MED29 MEF2C MEF2D MEIS2 MELTF MEMO1 METAP1
METRNL METTL13 METTL15 METTL16 METTL17 METTL18 METTL21A METTL3 METTL4 METTL5 MEX3A MFAP3 MFAP3L MFSD8 MGAT1 MGAT5 MGME1 MGRN1 MIB1 MICAL2 MICAL3 MICALL1 MICB MICOS10 MICOS10-NBL1
MICU2 MID1 MIF MILR1 MINDY1 MINPP1 MIPEP MIPOL1 MIR9-1HG MIS12 MISFA MITD1 MITF MIX23 MKKS MKS1 MLH3 MLKL MLLT6 MMADHC MMP19 MMP26 MMS22L MNS1 MOB1A
MOB1B MOB4 MOGS MOK MON1A MORC3 MORN1 MOV10 MPC2 MPHOSPH10 MPIG6B MPLKIP MPND MPO MPP1 MPPE1 MPRIP MPV17 MPV17L2 MPZL1 MREG MRLN MRM1 MRM2 MROH2B
MROH8 MRPL15 MRPL16 MRPL17 MRPL2 MRPL22 MRPL24 MRPL32 MRPL35 MRPL38 MRPL40 MRPL44 MRPL46 MRPL52 MRPL57 MRPS11 MRPS14 MRPS16 MRPS18B MRPS18C MRPS22 MRPS23 MRPS25 MRPS27 MRPS30
MRPS31 MRPS7 MRTFA MRTFB MRTO4 MS4A3 MS4A4E MSH4 MSH5 MSMO1 MST1R MSTO1 MTA2 MTDH MTF2 MTFR1L MTFR2 MTHFD1 MTHFR MTIF2 MTMR10 MTMR11 MTMR2 MTMR4 MTMR8
MTRF1L MTX1 MUC1 MUS81 MVB12A MXI1 MYADM MYB MYBL1 MYBPHL MYC MYCBP2 MYCL MYEF2 MYG1 MYH9 MYL12A MYL12B MYL4 MYL6B MYLIP MYLK4 MYNN MYO18B MYO19
MYO1H MYO9A MYOM3 MYORG MYOZ1 MYPN N4BP2 N4BP2L2 NAA15 NAA25 NAA30 NAA35 NAA38 NAA50 NABP1 NABP2 NACA NACC1 NAIF1 NANOS3 NANP NAP1L1 NAP1L4 NAPA NAPEPLD
NAPG NARF NASP NAT10 NAT9 NAV2 NAXE NBAS NBEAL2 NBL1 NBN NBPF1 NBPF11 NBPF12 NBR1 NCALD NCAPD3 NCAPG NCAPG2 NCBP2L NCK1 NCKAP1 NCOA3 NCOA4 NCOA7
NCR3 NDC80 NDE1 NDEL1 NDFIP2 NDUFA11 NDUFA7 NDUFA9 NDUFAB1 NDUFAF1 NDUFB3 NDUFB4 NDUFB5 NDUFB6 NDUFB9 NDUFC2 NDUFC2-KCTD14 NDUFS4 NDUFS5 NDUFS7 NDUFV1 NDUFV2 NECAB3 NECAP2 NEDD4
NEDD4L NEDD8 NEDD8-MDP1 NEGR1 NEIL3 NEK1 NEK2 NEK4 NEK7 NEK8 NEMF NEO1 NET1 NEU1 NEUROD4 NF2 NFAT5 NFATC2 NFATC2IP NFATC3 NFE2 NFE2L1 NFE2L2 NFKBIL1 NFU1
NFX1 NFYA NFYC NGLY1 NGRN NHEJ1 NHERF1 NHLRC2 NIBAN1 NIF3L1 NIPA2 NIPAL1 NIPAL3 NIPSNAP3A NIT1 NKAP NKG7 NKIRAS1 NKRF NKTR NKX3-1 NLRP1 NLRP6 NLRX1 NME1
NME2 NME7 NMNAT1 NMRAL1 NNMT NNT NOC3L NOL11 NOL8 NOL9 NONO NOP14 NOP16 NOP56 NOS3 NOSTRIN NPAT NPIPB8 NPL NPM1 NPM3 NPTN NQO2 NR0B2 NR1D1
NR1D2 NR1H2 NR1H3 NR2C2AP NR2F1 NR2F6 NR4A2 NR5A2 NR6A1 NRBF2 NREP NSD3 NSFL1C NSL1 NSMAF NSUN3 NT5C NT5C3A NTAN1 NUB1 NUCB2 NUCLEOLIN NUDCD1 NUDT1 NUDT12
NUDT15 NUDT16 NUDT19 NUDT3 NUDT4 NUDT4B NUDT5 NUDT6 NUDT7 NUFIP2 NUMA1 NUMB NUP107 NUP133 NUP155 NUP214 NUP37 NUP50 NUP62CL NUSAP1 NUTF2 NVL NWD1 NXT2 OAS1
OASL OAT OAZ2 OCIAD1 ODAD4 ODAM ODAPH ODC1 ODF1 ODF2 OFD1 OGT OIP5 OLFML2B OOSP4A OPA1 OPN1SW OPN3 OR10G7 OR1L8 OR2AT4 OR51B4 OR51B5 OR6N1 ORC2
OSBPL8 OSBPL9 OSER1 OST4 OTUD4 OTUD7B OTULIN OXA1L OXLD1 OXNAD1 OXSR1 P2RX6 P2RY1 PA2G4 PABIR3 PABPN1 PACS1 PACSIN2 PAF1 PAFAH2 PAICS PAK1IP1 PALMD PAN2 PAN3
PANK1 PANK3 PANX2 PAPSS2 PARN PARP10 PARP4 PARPBP PATL1 PATL2 PAX6 PAXBP1 PAXIP1 PAXX PBK PBX1 PCBP1 PCCB PCDH12 PCDHGA3 PCDHGB1 PCDHGB3 PCED1B PCGF2 PCID2
PCIF1 PCK1 PCLAF PCM1 PCMTD1 PCNA PCNP PCNX4 PCTP PDCD11 PDCD1LG2 PDCD2 PDCD4 PDCD6IP PDCL PDCL3 PDE11A PDE3B PDE4A PDE6G PDLIM5 PDP2 PDPR PDRG1 PDS5A
PDS5B PDSS2 PDZD2 PDZD8 PEAK1 PES1 PEX11B PEX12 PEX13 PEX26 PEX3 PEX6 PEX7 PFAS PFDN1 PFDN2 PFKFB2 PFKM PFN2 PGAP2 PGBD2 PGK1 PGR PGRMC2 PHC3
PHF1 PHF10 PHF12 PHF21A PHF6 PHGDH PHLDB1 PHLPP1 PHTF2 PIAS4 PICALM PIGA PIGBOS1 PIGL PIGN PIGV PIGW PIGY PIH1D1 PIK3AP1 PIK3C2A PIK3CA PIK3CG PIK3IP1 PIK3R1
PIKFYVE PIM1 PIP4P1 PIP5K1B PIPOX PISD PITHD1 PITPNA PJA2 PKD1L2 PKD2L2 PKLR PKM PKMYT1 PKN2 PKN3 PLA2G12A PLAU PLAUR PLCB1 PLCB2 PLCG2 PLCL1 PLD1 PLEC
PLEKHA4 PLEKHA6 PLEKHA8 PLEKHM1 PLGRKT PLK3 PLOD2 PLS1 PLSCR1 PLSCR2 PLXNB1 PLXNB2 PMEL PMPCB PNISR PNN PNO1 PNPLA1 PNPLA8 PNPO PNRC2 POC1B POC1B-GALNT4 POFUT1 POLD3
POLD4 POLDIP3 POLE POLE3 POLG POLG2 POLK POLR1B POLR1G POLR1H POLR2B POLR2E POLR3B POLR3E POLR3GL POM121 POMGNT2 POMP POMT2 POP4 POP5 POP7 POPDC2 PORCN POU2F1
POU4F1 POU6F1 PP2D1 PPA1 PPA2 PPARG PPAT PPCDC PPEF2 PPFIA1 PPFIBP1 PPFIBP2 PPHLN1 PPIA PPIB PPIH PPIL3 PPIP5K2 PPM1D PPM1G PPM1H PPOX PPP1R10 PPP1R12A PPP1R12B
PPP1R15A PPP1R35 PPP1R37 PPP1R3B PPP1R9B PPP2R1A PPP2R1B PPP2R2A PPP2R5B PPP3CC PPP4R3B PPP5D1P PPP6R1 PPP6R3 PPRC1 PPT2 PPWD1 PQBP1 PRAM1 PRAME PRCC PRCP PRDM1 PRDM10 PRDX1
PRDX4 PRDX6 PRELID3A PREPL PRG2 PRH1 PRIM1 PRIMPOL PRKAA1 PRKAB1 PRKAB2 PRKCE PRKCH PRKD1 PRKDC PRMT2 PRMT5 PRNP PROKR1 PRORP PROS1 PROSER2 PROX2 PRP4K PRPF18
PRPS1 PRPSAP1 PRPSAP2 PRR11 PRR13 PRR16 PRR4 PRR9 PRRC1 PRRC2C PRRT1 PRRT4 PRSS35 PRUNE2 PSEN1 PSKH1 PSMA3 PSMA5 PSMB3 PSMB4 PSMB5 PSMC2 PSMC3IP PSMC6 PSMD11
PSMD13 PSMD2 PSMD3 PSMD5 PSMD8 PSMD9 PSME3IP1 PSME4 PSRC1 PTBP3 PTEN PTER PTGDR2 PTGES3 PTGR1 PTGR2 PTK2B PTOV1 PTPN12 PTPN22 PTPN4 PTPRC PTPRF PTPRH PTPRR
PTRH2 PTRHD1 PTTG1 PTTG1IP PUF60 PURA PURB PURG PXMP2 PXN PXT1 PYCR2 PYGB PYGL PYROXD1 PYURF QRICH1 R3HCC1 R3HDM1 RAB11A RAB11FIP1 RAB13 RAB18 RAB1B RAB20
RAB21 RAB23 RAB27A RAB2B RAB31 RAB33B RAB34 RAB3A RAB3GAP1 RAB3IL1 RAB42 RAB5A RAB5B RAB7A RAB9A RABEP2 RABEPK RABGAP1 RABGAP1L RABGGTB RAD1 RAD17 RAD23B RAD51 RAD52
RAD54B RAD54L2 RAF1 RAG1 RAI14 RALA RALB RALBP1 RAMAC RAN RANBP9 RANGAP1 RAP1B RAP2B RAPGEF2 RAPGEF6 RARA RARB RASA1 RASA2 RASGRP1 RASIP1 RASSF6 RB1 RBBP4
RBBP5 RBFOX2 RBIS RBKS RBM15 RBM18 RBM23 RBM25 RBM26 RBM27 RBM39 RBM4 RBM45 RBM47 RBM48 RBM4B RBMX RBMX2 RBMXL1 RBPJ RBX1 RC3H1 RC3H2 RCBTB1 RCBTB2
RCC1 RCSD1 RDH13 RDX REDIC1 RELCH RELN REM1 REPIN1 RER1 RERE RESF1 REST RETSAT REV3L REX1BD REXO1 REXO4 RFC1 RFC3 RFC4 RFC5 RFESD RFFL RFK
RFX1 RFX2 RFX3 RGS14 RGS16 RGS18 RGS3 RGS9 RHAG RHBDD2 RHBDD3 RHBDL2 RHBG RHOBTB3 RHOC RHOD RHOG RIBC1 RIC1 RIC8B RICTOR RIF1 RIN1 RINT1 RIPK1
RIPK2 RMC1 RMDN3 RMI1 RMND1 RMP64 RNASE11 RNASE4 RNASEK-C17orf49 RND2 RNF10 RNF11 RNF121 RNF125 RNF135 RNF139 RNF145 RNF146 RNF149 RNF151 RNF167 RNF170 RNF181 RNF182 RNF183
RNF187 RNF207 RNF213 RNF215 RNF217 RNF32 RNF41 RNF43 RNF5 RNF6 RNF7 RNFT1 RNPC3 RNPEPL1 RO60 RPAP1 RPAP3 RPF2 RPGR RPGRIP1 RPL10A RPL12 RPL14 RPL15 RPL17
RPL17-C18orf32 RPL18 RPL22L1 RPL23 RPL23A RPL26 RPL27 RPL27A RPL3 RPL35 RPL36 RPL37 RPL41 RPL7A RPL9 RPLP1 RPN2 RPP21 RPRD1A RPRD1B RPRD2 RPS11 RPS12 RPS15 RPS19
RPS2 RPS23 RPS24 RPS25 RPS26 RPS28 RPS3A RPS4X RPS6 RPS6KA5 RPS6KB1 RPS7 RPS8 RPS9 RPSA RPUSD3 RPUSD4 RRAGA RRAGB RRBP1 RREB1 RRP12 RRP8 RRS1 RSL24D1
RSPO4 RSPRY1 RTBDN RTN4 RUFY1 RUFY2 RUMY1 RUNX1 RWDD2A RXRB RYR2 S100A11 S100PBP S100Z SAAL1 SACK1A SACK1F SACM1L SAG SAMD3 SAMD4A SAMSN1 SAP130 SAP30 SAR1A
SASS6 SAT1 SAV1 SAXO1 SBDS SBNO1 SBNO2 SCAMP3 SCAMP4 SCAMP5 SCAND3 SCG3 SCG5 SCIN SCMH1 SCO1 SCO2 SCRN3 SCYL3 SDAD1 SDCCAG8 SDE2 SDHC SDHD SDK2
SDR39U1 SEC14L1 SEC14L2 SEC22B SEC22C SEC23B SEC23IP SEC24C SEC31A SEC61B SEC61G SEC62 SEC63 SECISBP2L SELENOH SELENOK SELENOT SEMA3A SEMA3F SEMA4B SENP1 SEPHS2 SEPSECS SEPTIN10 SEPTIN12
SEPTIN7 SEPTIN9 SERBP1 SERINC4 SERINC5 SERPINB6 SERPINC1 SERTAD3 SESN1 SESN2 SESN3 SET SETD1A SETD4 SETD5 SETDB1 SETDB2 SF1 SF3B1 SF3B4 SFI1 SFPQ SFR1 SGK2 SGK3
SGMS1 SGO1 SGPL1 SGTB SH2B3 SH2D1A SH2D3A SH2D6 SH3BGR SH3BP5L SH3GL1 SH3GL3 SH3GLB1 SH3GLB2 SH3RF2 SHC1 SHF SHFL SHISAL2B SHLD2 SHPRH SHQ1 SIAH1 SIGLECL1 SIKE1
SIL1 SIN3A SIPA1L1 SIRAL1 SIRT3 SIRT5 SIRT7 SKA1 SKA2 SKA3 SKAP2 SKIC8 SKIDA1 SKP1 SLAIN2 SLC10A4 SLC11A2 SLC12A1 SLC12A2 SLC12A8 SLC12A9 SLC13A3 SLC14A1 SLC15A4 SLC16A1
SLC16A13 SLC17A3 SLC18B1 SLC1A3 SLC20A1 SLC22A11 SLC22A23 SLC22A5 SLC24A1 SLC25A11 SLC25A12 SLC25A16 SLC25A19 SLC25A21 SLC25A23 SLC25A24 SLC25A28 SLC25A29 SLC25A32 SLC25A33 SLC25A37 SLC25A4 SLC25A45 SLC25A53 SLC26A1
SLC26A2 SLC27A4 SLC29A2 SLC2A3 SLC30A1 SLC30A6 SLC30A9 SLC33A1 SLC35A5 SLC35B1 SLC35B4 SLC35G2 SLC36A4 SLC38A6 SLC39A6 SLC39A7 SLC39A9 SLC40A1 SLC41A3 SLC43A1 SLC44A1 SLC46A3 SLC48A1 SLC49A4 SLC4A7
SLC50A1 SLC5A11 SLC60A2 SLC6A19 SLC7A11 SLC7A4 SLC7A7 SLC9A6 SLC9C2 SLCO2B1 SLF1 SLF2 SLFN12L SLIRP SLU7 SLX4IP SMAD3 SMARCA2 SMARCA5 SMARCC2 SMARCD1 SMARCD2 SMC1A SMC2 SMC3
SMC4 SMC5 SMC6 SMCHD1 SMCO1 SMCO4 SMCR8 SMG5 SMG6 SMG7 SMIM12 SMIM13 SMIM14 SMIM15 SMIM30 SMIM9 SMNDC1 SMOX SMU1 SMYD2 SMYD3 SNAI3 SNAP23 SNAP29 SNAPC5
SNCA SND1 SNPH SNRPA SNRPC SNRPG SNTB2 SNTG1 SNUPN SNX1 SNX14 SNX25 SNX27 SNX3 SNX33 SNX4 SNX5 SOAT1 SOCS2 SOCS3 SOCS6 SOD1 SOD2 SON SORBS2
SORBS3 SORT1 SOWAHC SOX6 SP1 SP2 SPACA3 SPAG16 SPAG17 SPAG5 SPAG6 SPAG9 SPAST SPATA1 SPATS2 SPATS2L SPC25 SPDL1 SPDYC SPEN SPESP1 SPG11 SPG21 SPHK2 SPICE1
SPIRE1 SPMIP3 SPRED1 SPRED2 SPRED3 SPRR2A SPRR3 SPRTN SPRY2 SPSB1 SPTA1 SPTBN2 SPTBN4 SPTLC3 SPX SQLE SRCAP SRGAP2 SRP14 SRP19 SRP54 SRP9 SRRD SRRT SRSF1
SRSF10 SRSF11 SRSF3 SRSF4 SRSF7 SRXN1 SS18L2 SSBP1 SSBP2 SSR1 SSR3 SSR4 SSU72 SSX2IP ST3GAL4 ST6GAL1 ST6GALNAC1 ST7 ST7L STAG1 STAG2 STAP2 STARD4 STAT2 STAT3
STAT4 STAT5A STAT6 STAU2 STC2 STEAP1 STIL STIM1 STK11IP STK17B STK32C STK39 STMP1 STN1 STOM STOML2 STON1 STPG1 STRADA STRAP STRIP1 STRIP2 STRN3 STT3A STT3B
STUM STXBP4 STXBP5 STXBP6 STYXL1 SUCNR1 SUCO SUDS3 SUFU SUGCT SUGP1 SUGT1 SULT2B1 SULT6B1 SUMF2 SUMO1 SUOX SUPT16H SUPT5H SUPV3L1 SUSD1 SUV39H1 SVBP SVIP SWT1
SYAP1 SYCP2 SYCP2L SYF2 SYT11 SYT7 SYT8 SYTL3 SZRD1 TAB2 TAB3 TACO1 TADA3 TAF10 TAF11 TAF12 TAF1A TAF1D TAF3 TAF4B TAF9 TAFA2 TAGLN2 TAL1 TANC1
TANK TAOK1 TAP2 TARBP2 TARDBP TARS2 TAS1R1 TAS2R14 TATDN1 TATDN3 TAX1BP1 TBC1D1 TBC1D10A TBC1D2 TBC1D31 TBC1D4 TBC1D5 TBC1D7 TBCC TBCD TBCE TBL1X TBL1XR1 TBL2 TBPL1
TBX18 TBXAS1 TCAIM TCEA1 TCEANC2 TCF12 TCF7 TCFL5 TCN2 TCP11L2 TCTN3 TDP1 TDRD12 TEAD2 TEC TENM2 TENM4 TENT2 TENT5A TENT5C TERF2 TERF2IP TESC TESPA1 TEX14
TEX261 TFAM TFCP2 TFDP2 TFE3 TFF1 TFPI TFRC TGFB1 TGFBI TGFBR3 TGFBRAP1 TGIF1 TGIF2 TGIF2-RAB5IF TGOLN2 THADA THAP1 THAP11 THAP2 THAP5 THAP6 THAP7 THAP9 THBD
THEM4 THOC1 THOC3 THOC6 THRAP3 THRB THSD8 THUMPD3 TIA1 TIGD6 TIMM10 TIMM50 TIMM8A TIMM8B TIMM9 TIMMDC1 TINAGL1 TIPARP TIPIN TIPRL TJP3 TK2 TKFC TLCD1 TLCD3B
TLCD4 TLCD4-RWDD3 TLCD5 TLDC2 TLE2 TLL2 TLNRD1 TLR1 TLR5 TLR6 TM2D2 TM6SF1 TM7SF3 TMA16 TMBIM1 TMBIM6 TMC6 TMC8 TMCO1 TMED2 TMED5 TMEM116 TMEM128 TMEM131L TMEM135
TMEM140 TMEM14B TMEM154 TMEM161B TMEM165 TMEM167A TMEM167B TMEM18 TMEM181 TMEM182 TMEM183A TMEM191B TMEM209 TMEM230 TMEM242 TMEM245 TMEM247 TMEM248 TMEM259 TMEM260 TMEM263 TMEM33 TMEM38B TMEM41B TMEM43
TMEM50B TMEM53 TMEM59 TMEM60 TMEM62 TMEM63B TMEM64 TMEM67 TMEM68 TMEM69 TMEM79 TMEM87A TMEM87B TMEM91 TMOD3 TMPPE TMPRSS11B TMPRSS11F TMPRSS15 TMPRSS4 TMUB2 TMX1 TMX2 TNFAIP3 TNFRSF10B
TNFRSF12A TNFRSF19 TNFRSF9 TNNC2 TNNI3 TNNT1 TNPO1 TNRC18 TNRC6B TNS2 TNS3 TOGARAM1 TOMM20 TOMM34 TOMM40L TOMM5 TOMM70 TOP3A TOPBP1 TOR4A TOX4 TP53BP1 TP53RK TPD52 TPD52L1
TPD52L2 TPGS1 TPGS2 TPH2 TPK1 TPM1 TPM3 TPMT TPP1 TPR TRA2B TRABD2A TRADD TRAF4 TRAJ12 TRAJ13 TRAJ14 TRAJ16 TRAJ17 TRAJ18 TRAJ19 TRAJ20 TRAJ21 TRAK1 TRAK2
TRAM2 TRAPPC11 TRAPPC2 TRAPPC2B TRAPPC4 TRAPPC6B TRDC TRDMT1 TREX1 TRGV1 TRIB1 TRIB2 TRIM2 TRIM24 TRIM25 TRIM27 TRIM37 TRIM38 TRIM39 TRIM41 TRIM5 TRIM58 TRIM6 TRIM6-TRIM34 TRIM63
TRIM65 TRIM66 TRIM67 TRIM69 TRIM7 TRIP4 TRMO TRMT1 TRMT10B TRMT10C TRMT13 TRMT1L TRMT2B TRMT5 TRMT61B TROAP TRPM7 TRPV2 TSACC TSC22D2 TSC22D3 TSEN15 TSEN2 TSN TSPAN1
TSPAN18 TSPAN3 TSPAN31 TSPAN33 TSPOAP1 TSPYL1 TSPYL4 TSPYL6 TTC14 TTC17 TTC21B TTC23 TTC27 TTC3 TTC32 TTC39A TTC39C TTC5 TTC7A TTC7B TTC9C TTI2 TTLL9 TTYH1 TUBA1B
TUBA4A TUBAL3 TUBGCP5 TUT7 TWF2 TXLNA TXN TXNDC12 TXNDC2 TXNIP TXNL1 TXNRD1 TXNRD2 TZMP1 U2AF2 UBA1 UBA6 UBAC2 UBALD1 UBAP1 UBAP2 UBAP2L UBB UBC UBE2D3
UBE2E3 UBE2F UBE2F-SCLY UBE2G1 UBE2J1 UBE2L6 UBE2N UBE2O UBE2Q1 UBE2Z UBE3A UBL7 UBP1 UBQLN1 UBQLN4 UBR3 UBR4 UBXN1 UBXN10 UBXN2A UBXN6 UBXN8 UCHL5 UCP2 UCP3
UEVLD UFC1 UFD1 UFL1 UGP2 UHRF1 UHRF2 UIMC1 UMPS UNC45A UNC50 UNC79 UNK UNKL UPF3A UPP2 UQCR10 UQCRH URB1 UROD USO1 USP11 USP12 USP15 USP20
USP3 USP36 USP38 USP39 USP4 USP43 USP47 USP48 USP49 USP53 USP54 USP6NL USP9X USPL1 UTP15 UTP18 UTP23 UTP25 UTP3 UTS2B VAMP4 VAMP8 VAPA VARS1 VARS2
VASN VASP VAT1 VAV3 VBP1 VCF1 VCL VCPIP1 VCPKMT VDAC2 VDAC3 VEZT VIM VIPAS39 VIRMA VKORC1 VMAC VMP1 VPS13B VPS13C VPS29 VPS33A VPS35 VPS39 VPS50
VPS8 VRK1 VRK2 VSIG10 VSTM5 VTI1B VTN VWA7 VWDE WAC WBP11 WBP2 WBP4 WDFY2 WDFY3 WDR1 WDR27 WDR41 WDR44 WDR55 WDR5B WDR6 WDR62 WDR64 WDR7
WDR73 WDR74 WDR77 WDR81 WDR87 WEE1 WIPF1 WIPF2 WIPI1 WIZ WNK1 WNK3 WNK4 WNT16 WRNIP1 WSB2 WWOX WWP1 WWTR1 XK XKRX XPA XPC XPNPEP1 XPO7
XPOT XRCC3 XRCC4 XRCC6 XRN2 XXYLT1 XYLT1 YARS1 YARS2 YBX1 YBX3 YDJC YES1 YIF1A YIF1B YJU2 YOD1 YPEL2 YPEL4 YPEL5 YTHDF2 YWHAZ YY1 YY1AP1 ZACN
ZAR1L ZBED11 ZBTB1 ZBTB11 ZBTB17 ZBTB2 ZBTB25 ZBTB3 ZBTB35 ZBTB38 ZBTB4 ZBTB40 ZBTB47 ZBTB5 ZC2HC1B ZC3H10 ZC3H15 ZC3H7A ZC3HC1 ZCCHC14 ZCCHC24 ZCCHC4 ZCCHC7 ZCCHC9 ZCWPW2
ZDHHC13 ZDHHC3 ZDHHC5 ZEB2 ZFAND1 ZFAND3 ZFAND6 ZFC3H1 ZFP36L1 ZFP91 ZFP91-CNTF ZFYVE21 ZG16 ZKSCAN2 ZKSCAN3 ZKSCAN4 ZKSCAN5 ZKSCAN8 ZMIZ1 ZMPSTE24 ZMYM3 ZMYM6 ZMYND8 ZNF106 ZNF138
ZNF143 ZNF146 ZNF165 ZNF175 ZNF184 ZNF19 ZNF202 ZNF207 ZNF215 ZNF217 ZNF219 ZNF224 ZNF235 ZNF248 ZNF251 ZNF28 ZNF280A ZNF280D ZNF286A ZNF296 ZNF311 ZNF317 ZNF321P ZNF326 ZNF333
ZNF345 ZNF346 ZNF366 ZNF367 ZNF383 ZNF391 ZNF397 ZNF408 ZNF414 ZNF420 ZNF432 ZNF451 ZNF460 ZNF474 ZNF490 ZNF500 ZNF507 ZNF510 ZNF518A ZNF556 ZNF558 ZNF566 ZNF582 ZNF609 ZNF611
ZNF620 ZNF639 ZNF641 ZNF653 ZNF654 ZNF670 ZNF670-ZNF695 ZNF672 ZNF674 ZNF683 ZNF688 ZNF691 ZNF706 ZNF746 ZNF76 ZNF764 ZNF774 ZNF775 ZNF790 ZNF791 ZNF804A ZNF816 ZNF821 ZNF841 ZNF846
ZNF850 ZNHIT6 ZNRF1 ZP3 ZPBP2 ZPR1 ZRANB3 ZSCAN12 ZSCAN22 ZSCAN26 ZSCAN30 ZSCAN31 ZYG11A ZYX ZZZ3
